REGULAR ATTENDANCE AT A PUB OR SOCIAL CLUB
Homo sapiens, Enrichr library GWAS Catalog 2025

Set type: genes mapped to variants associated with a trait
Resource: https://www.ebi.ac.uk/gwas

Genes (40):
- SEMA4G (semaphorin 4G)
- PDZD7 (PDZ domain containing 7)
- ADH4 (alcohol dehydrogenase 4 (class II), pi polypeptide)
- CENPC (centromere protein C)
- ADH5 (alcohol dehydrogenase 5 (class III), chi polypeptide)
- SLC4A10 (solute carrier family 4 member 10)
- STAP1 (signal transducing adaptor family member 1)
- DPYD (dihydropyrimidine dehydrogenase)
- TRMT10A (tRNA methyltransferase 10A)
- PAX2 (paired box 2)
- SLF2 (SMC5/6 complex localization factor 2)
- TMPRSS11A (transmembrane serine protease 11A)
- METAP1 (methionyl aminopeptidase 1)
- ZNF462 (zinc finger protein 462)
- ADH1B (alcohol dehydrogenase 1B (class I), beta polypeptide)
- TNRC6B (trinucleotide repeat containing adaptor 6B)
- ZNF644 (zinc finger protein 644)
- ADH1A (alcohol dehydrogenase 1A (class I), alpha polypeptide)
- PTBP2 (polypyrimidine tract binding protein 2)
- ADH6 (alcohol dehydrogenase 6 (class V))
- SFXN3 (sideroflexin 3)
- ADH7 (alcohol dehydrogenase 7 (class IV), mu or sigma polypeptide)
- PMAIP1 (phorbol-12-myristate-13-acetate-induced protein 1)
- SGSM3 (small G protein signaling modulator 3)
- ADSL (adenylosuccinate lyase)
- DPP4 (dipeptidyl peptidase 4)
- TMPRSS11D (transmembrane serine protease 11D)
- GNRHR (gonadotropin releasing hormone receptor)
- TLX1 (T cell leukemia homeobox 1)
- UBA6 (ubiquitin like modifier activating enzyme 6)
- DPP6 (dipeptidyl peptidase like 6)
- MRTFA (myocardin related transcription factor A)
- MTTP (microsomal triglyceride transfer protein)
- BARHL2 (BarH like homeobox 2)
- FAP (fibroblast activation protein alpha)
- ADH1C (alcohol dehydrogenase 1C (class I), gamma polypeptide)
- GCG (glucagon)
- MRPL43 (mitochondrial ribosomal protein L43)
- KAZALD1 (Kazal type serine peptidase inhibitor domain 1)
- LZTS2 (leucine zipper tumor suppressor 2)
